Organism: Homo sapiens
Source: HumanCyc, ConsensusPathDB

Genes (6):
- CYP19A1 (cytochrome P450 family 19 subfamily A member 1)
- CYP2A6 (cytochrome P450 family 2 subfamily A member 6)
- HSD17B1 (hydroxysteroid 17-beta dehydrogenase 1)
- HSD17B11 (hydroxysteroid 17-beta dehydrogenase 11)
- HSD17B4 (hydroxysteroid 17-beta dehydrogenase 4)
- HSD17B7 (hydroxysteroid 17-beta dehydrogenase 7)

Pathway: estradiol biosynthesis I
